GO term: ubiquitin conjugating enzyme binding
Species: Canis lupus familiaris
Database: Gene Ontology annotations
Description: Binding to a ubiquitin conjugating enzyme, any of the E2 proteins.
Identifier: GO:0031624
Parent terms: is a ubiquitin-like protein conjugating enzyme binding
Aspect: molecular function
Evidence codes: IBA biological aspect of ancestor; IEA electronic annotation

Genes annotated directly: enables, IBA; IEA (4):
MARCHF7 PRKN SIAH2 SIAH3

Genes annotated directly: enables, IBA (7):
- ARIH1 (ariadne RBR E3 ubiquitin protein ligase 1)
- RNF217 (ring finger protein 217)
- RNF14 (ring finger protein 14)
- RNF144A (ring finger protein 144A)
- ANKIB1 (ankyrin repeat and IBR domain containing 1)
- RNF19A (ring finger protein 19A, RBR E3 ubiquitin protein ligase)
- RNF144B (ring finger protein 144B)

Genes annotated directly: enables, IEA (15):
- DCUN1D3 (defective in cullin neddylation 1 domain containing 3)
- ZMYM2 (zinc finger MYM-type containing 2)
- MARCHF6 (membrane associated ring-CH-type finger 6)
- AUP1 (AUP1 lipid droplet regulating VLDL assembly factor)
- RNF180 (ring finger protein 180)
- TOLLIP (toll interacting protein)
- DCUN1D2 (defective in cullin neddylation 1 domain containing 2)
- DCUN1D5 (defective in cullin neddylation 1 domain containing 5)
- SIAH1 (siah E3 ubiquitin protein ligase 1)
- UBE3D (ubiquitin protein ligase E3D)
- DCUN1D4 (defective in cullin neddylation 1 domain containing 4)
- A0A8I3P8I3
- RNF125 (ring finger protein 125)
- DCUN1D1 (defective in cullin neddylation 1 domain containing 1)
- ARIH2 (ariadne RBR E3 ubiquitin protein ligase 2)
